microRNA set: Phosphorylation of proteins involved in the G2/M transition by Cyclin A:Cdc2 complexes
Species: Homo sapiens
Database: miEAA, miRPathDB Reactome mature

microRNAs (1):
- hsa-miR-193b-3p
